# phagocytic vesicle membrane

Organism: Dictyostelium discoideum
Source: Gene Ontology annotations
Aspect: cellular component
Evidence codes: IDA direct assay; IEA electronic annotation

The lipid bilayer surrounding a phagocytic vesicle.

Genes annotated directly (24):
- DDB_G0289833 (Phox domain-containing protein): located in, IDA PMID:37382666
- arcC (actin related protein 2/3 complex, 21 kDa subunit): colocalizes with, IDA PMID:21190565
- cpnA (copine A): located in, IDA PMID:16343335
- myoB (class I myosin): is active in, IDA PMID:21190565
- wasA (Wiscott-Aldrich syndrome protein): located in, IDA (existence overlaps phagocytosis, engulfment) PMID:27647881
- arpB (actin related protein 2): colocalizes with, IDA PMID:21190565
- amtC (ammonium transporter): located in, IDA PMID:19108721; IEA
- vatB (vacuolar H+ ATPase B subunit): colocalizes with, IDA PMID:32457245
- arcA (actin related protein 2/3 complex, 41 kDa subunit): located in, IDA PMID:21190565
- arcB (actin related protein 2/3 complex, 34 kDa subunit): colocalizes with, IDA PMID:21190565
- amtA (ammonium transporter): located in, IEA | part of, IDA PMID:19108721
- vatM (vacuolar ATPase transmembrane subunit): is active in, IDA PMID:16971511; IDA PMID:32457245
- arcE (actin related protein 2/3 complex, 16 kDa subunit): colocalizes with, IDA PMID:21190565
- DDB_G0283271 (DOMON related domain-containing protein): located in, IDA PMID:35550931
- rab7A (Rab GTPase): located in, IDA PMID:41852341
- cybA (flavocytochrome b small subunit): colocalizes with, IDA PMID:32457245
- drkC (DRK subfamily protein kinase): located in, IDA PMID:17664333
- DDB_G0279183 (P-type ATPase): is active in, IDA PMID:21040356
- pip5k3 (1-phosphatidylinositol-3-phosphate 5-kinase): located in, IDA PMID:37382666; IEA
- cap (cyclase associated protein): located in, IDA PMID:19010323
- amtB (ammonium transporter): located in, IDA PMID:19108721; IEA
- DDB_G0270284 (DOMON domain-containing protein): located in, IDA PMID:35550931; IEA
- arpC (actin related protein 3): is active in, IDA PMID:21190565
- arcD (actin related protein 2/3 complex, 20 kDa subunit): colocalizes with, IDA PMID:21190565

Genes annotated directly: located in, IEA (6):
Dd5P4, ykt6, nramp1, vamp7A, vamp7B, gxcDD

Further genes annotated to more specific terms (9):
dhcA racG dicA DDB_G0292878 DDB_G0267948 DDB_G0276221 DDB_G0283355 rpkA DDB_G0288569

Identifier: GO:0030670
Synonyms: phagosome membrane
Parent terms: is a endocytic vesicle membrane; part of phagocytic vesicle
Child terms with annotated genes: early phagosome membrane (4); phagolysosome membrane (9)
